negative regulation of NMDA glutamate receptor activity (GO:1904782)
Mus musculus, miEAA, GO Annotations indirect mature

microRNAs (8):
mmu-miR-1192, mmu-miR-185-5p, mmu-miR-204-5p, mmu-miR-26a-5p, mmu-miR-3065-5p, mmu-miR-3473a, mmu-miR-495-3p, mmu-miR-882
